# aminoacyl-tRNA metabolism involved in translational fidelity

Organism: Arabidopsis thaliana
Source: Gene Ontology annotations
Aspect: biological process
Evidence codes: IEA electronic annotation

Any process which detects an amino-acid acetylated tRNA is charged with the correct amino acid, or removes incorrect amino acids from a charged tRNA. This process can be performed by tRNA synthases, or by subsequent reactions after tRNA aminoacylation.

Genes annotated directly: involved in, IEA (13):
- AT4G16510 (YbaK/aminoacyl-tRNA synthetase-associated domain-containing protein)
- ALATS (Alanyl-tRNA synthetase)
- EMB2247 (protein EMBRYO DEFECTIVE 2247)
- AT4G10320 (tRNA synthetase class I (I, L, M and V) family protein)
- AT3G23145 (ATP binding / aminoacyl-tRNA ligase/ nucleotide binding protein)
- AT1G09620 (ATP binding/leucine-tRNA ligases/aminoacyl-tRNA ligase)
- EMB1030 (Alanyl-tRNA synthetase, class IIc)
- AT1G44835 (YbaK/aminoacyl-tRNA synthetase-associated domain-containing protein)
- AT4G18460 (D-Tyr-tRNA(Tyr) deacylase family protein)
- GEK1 (D-aminoacyl-tRNA deacylase)
- EMB2369 (tRNA synthetase class I (I, L, M and V) family protein)
- TWN2 (valyl-tRNA synthetase / valine-tRNA ligase (VALRS))
- OVA2 (tRNA synthetase class I (I, L, M and V) family protein)

Identifier: GO:0106074
Parent terms: is a tRNA metabolic process; is a regulation of translational fidelity
